# negative regulation of mRNA splicing, via spliceosome

Organism: Canis lupus familiaris
Source: Gene Ontology annotations
Aspect: biological process
Evidence codes: IBA biological aspect of ancestor; IEA electronic annotation

Any process that stops, prevents or reduces the rate or extent of mRNA splicing via a spliceosomal mechanism.

Genes annotated directly (1):
- PCBP4 (poly(rC) binding protein 4): involved in, IBA

Genes annotated directly: involved in, IEA (9):
C1QBP PTBP1 RBM20 SRSF10 SRSF4 SRSF6 SRSF7 SRSF9 U2AF2

Identifier: GO:0048025
Synonyms: down regulation of nuclear mRNA splicing, via spliceosome; down-regulation of nuclear mRNA splicing, via spliceosome; downregulation of nuclear mRNA splicing, via spliceosome; negative regulation of nuclear mRNA splicing, via spliceosome
Parent terms: is a negative regulation of RNA splicing; is a regulation of mRNA splicing, via spliceosome; is a negative regulation of mRNA processing
Regulates: negatively regulates mRNA splicing, via spliceosome
